Organism: Homo sapiens
Source: miEAA, miRPathDB GO Biological process mature

microRNAs (6):
hsa-miR-193b-3p hsa-miR-223-3p hsa-miR-99b-3p hsa-miR-99a-3p hsa-miR-187-3p hsa-miR-215-5p

microRNA set: regulation of DNA-dependent DNA replication
